# SH3BP5L

Organism: Homo sapiens
Source: Enrichr library BioPlex 2017
Set type: proteins that physically interact with the named protein or belong to its complex
Resource: http://bioplex.hms.harvard.edu/

Genes (13):
- FBXW11 (F-box and WD repeat domain containing 11)
- BTRC (beta-transducin repeat containing E3 ubiquitin protein ligase)
- RAB11A (RAB11A, member RAS oncogene family)
- HEXIM1 (HEXIM P-TEFb complex subunit 1)
- CARM1 (coactivator associated arginine methyltransferase 1)
- THG1L (tRNA-histidine guanylyltransferase 1 like)
- MIPOL1 (mirror-image polydactyly 1)
- TNKS (tankyrase)
- BICD1 (BICD cargo adaptor 1)
- TNKS2 (tankyrase 2)
- WTAP (WT1 associated protein)
- RAB11B (RAB11B, member RAS oncogene family)
- PPP1R12A (protein phosphatase 1 regulatory subunit 12A)
